FLUOROCARAZOLOL
Homo sapiens, Probes & Drugs

Targets (15):
- HTR1D (5-hydroxytryptamine receptor 1D): biochemical pActivity 5.5
- HTR1A (5-hydroxytryptamine receptor 1A): biochemical pActivity 6.97
- CHRM1 (cholinergic receptor muscarinic 1): biochemical pActivity 5.66
- ADRA1A (adrenoceptor alpha 1A): biochemical pActivity 5.85
- ADRA2B (adrenoceptor alpha 2B): biochemical pActivity 5.05
- ADRA1B (adrenoceptor alpha 1B): biochemical pActivity 5.76
- HTR1B (5-hydroxytryptamine receptor 1B): biochemical pActivity 6.32
- ADRB2 (adrenoceptor beta 2): biochemical pActivity 9.98
- CHRM3 (cholinergic receptor muscarinic 3): biochemical pActivity 5.8
- HTR7 (5-hydroxytryptamine receptor 7): biochemical pActivity 5.17
- ADRA2C (adrenoceptor alpha 2C): biochemical pActivity 5.54
- CHRM4 (cholinergic receptor muscarinic 4): biochemical pActivity 5.27
- ADRA2A (adrenoceptor alpha 2A): biochemical pActivity 5.5
- CHRM5 (cholinergic receptor muscarinic 5): biochemical pActivity 5.27
- ADRB1 (adrenoceptor beta 1): biochemical pActivity 9.64
